UNCX (UNC homeobox)
Homo sapiens, ChEA3 tissue library, upper GI

Content: genes co-expressed with the factor in samples of this tissue

Co-expressed genes (300):
RP11-813N20.2, GPHB5, C1DP4, HSFY6P, RP1-106C24.1, RBMY1KP, SLC9B1P4, AF238378.7, RPS26P55, MEMO1P4, SLC25A47, RP11-261B23.1, LL0XNC01-221F2.2, RP11-431K24.2, POU1F1, OR10Q2P, RP4-717I23.2, RP11-284L19.1, OR4D11, MTND5P33, CTD-2293H3.3, RPL31P50, AC018717.2, RP4-614C10.4, RP11-294C11.9,
RP11-487I5.4, HIGD1C, PRNT, RP11-283C24.2, AC024162.2, RP11-414H17.2, OR2AT2P, KRT18P38, RP11-536P16.2, KHDC1P1, RP11-159H20.3, RP11-511I11.2, HNRNPA1P30, MBL2, RP11-876N24.1, RP4-575N6.2, CRYBA1, DNAJB8, NEFLP1, TRGJP, RP11-57A19.4, SEPTIN10P1, OFD1P5Y, RP11-14I2.2, CTD-2535P7.1,
RPL17P40, RP11-357J22.1, DPPA2P2, RP11-787D11.1, CTC-575C13.4, OR2AE1, SUMO2P2, RP11-589M2.1, RP11-108M11.3, TRIM51G, HAUS4P1, EIF2AP4, OR4C16, SOFU1, RP11-467I20.5, ACTL7B, FMO8P, RP11-90K18.1, KATNBL1P1, RP11-781M16.1, AC017035.2, PRPS1L1, IGSF23, DSPP, GGTLC1,
BPIFA4P, RPL23P4, AJ239318.1, RP4-562J12.1, CTD-2033D24.2, RP6-29D12.3, RP3-340H11.2, AKR1C7P, OR10J8P, USP9YP5, CTD-2128F4.1, CHCHD4P2, RP1-261G23.4, RP11-200A13.1, AC016700.4, OR4Q3, CTD-3236F5.1, RPL23AP84, PRAMEF5, TRAJ30, AC064853.3, RPS15AP27, MTND6P33, SLC66A2P1, UBBP2,
RP11-114H7.2, RP11-149F8.4, TBC1D21, CTD-2542C24.9, RP4-654H19.2, AC010184.1, SAMD11P1, CTAGE1, WBP2P1, ZSWIM5P3, OR10J6P, CTD-2535P7.2, RP11-617O8.1, RP11-746P2.6, CTD-2571E19.3, SLC10A2, SDR42E1P5, RP11-170L9.1, RP11-58A17.3, HMGB2P1, TFDP3, RP11-129B9.2, H3P26, CYP4A43P, ATP5F1AP1,
RP11-492L8.1, RP11-78F17.3, CCND3P1, CFL1P2, HNRNPFP1, HMGA1P2, OR4K1, ADCY10, AP000936.5, DDX6P2, OR2V1, VDAC1P11, RP11-69M1.1, CCDC116, KLRB1, RP4-607J2.1, PFN1P12, PSMD7P1, RP11-109P14.8, IMPG1, PIEZO1P2, MTND2P15, TRIM49, ST13P14, NANOGP8,
WDR95P, GTF2IP6, CALM2P3, AC097533.1, RP11-21I4.2, AC006153.3, RP11-863N1.4, RP13-977E11.1, HSPA8P15, FCGR1CP, KRT18P47, TRIM49C, RP11-782E2.2, LDHBP3, RBMY2NP, RP4-744I24.4, LACTBL1, KYNUP1, SLC5A11, MTND4LP13, RP11-248E9.7, XRCC6P4, OR10Y1P, RP5-930J4.5, AC116050.1,
TRIM51DP, CTD-2509G16.3, CFHR5, PRR13P4, RP11-950K24.2, IFNE, MFAP5, RP11-451H23.2, PRDX2P2, TRIM51HP, AC073325.2, ZSCAN5B, RP11-736N17.11, RPSAP3, RPS24P18, RP11-203L2.3, RGS8, RP11-12A2.1, RP11-350G24.2, ATP5PFP1, OR4C11, RP11-192C21.3, OR52B6, RP3-461F17.1, RP13-685P2.8,
VSTM1, CHCHD2P4, HSBP1P2, CYP1D1P, AL050303.11, RP11-292K15.1, RP11-481A20.8, RP11-415I12.1, TRAJ29, AC006033.22, TCP11X3P, C1DP3, LCN9, DYNLL1P5, RP11-277J24.1, RPS27P5, RP4-551E13.2, COX6B1P6, TRIM48, C19orf67, FABP5P12, RP11-486E2.1, LMX1A, HMGN2P39, FSBP,
RP11-554D15.2, RP11-1112G13.3, CTD-3162L10.5, PYHIN5P, NUP58P1, DNAJA1P1, CTD-2228K2.2, RP11-1299A16.1, FABP3P2, RP11-439A17.5, CDY7P, RP11-74B21.1, OR7E160P, BNIP3P41, RP11-109N23.5, RP11-349A22.2, TUBB3P2, OR7E21P, MRPS36P3, RP11-27I1.6, RP3-521E19.3, DLEU7, RP11-829H16.2, RP11-399D15.1, RP11-15P13.1,
FAM107A, RPL7AP7, RP11-434J24.2, COX6CP2, EPYC, RP3-391O22.1, RPL21P43, LSP1P1, HERC2P7, RP11-51F16.9, TAF9BP1, CH17-140K24.5, RPS26P30, NENFP2, RP11-189G24.2, RPSAP21, SEM1P1, RPSAP60, RP11-138H8.4, PMM2P1, RP5-884C9.3, RP11-377K22.2, C5orf47, AC008914.1, RP11-684B2.3,
AC007327.6, RP11-415D17.1, RP11-68I18.2, RFPL3, AMBN, TRAV8-6, BAK1P2, RP11-136I13.1, OR13C5, OR4C6, MTND3P19, ATP6V1G1P3, OR4F17, IFNWP4, AC018512.1, AC009948.7, LYZL4, F13B, RP11-291H24.1, RGS12, LHX1, FTLP15, SLC22A1, RP11-707G14.8, RP11-582E3.5
